Disease: chronic myeloid leukemia
Species: Danio rerio
Database: Alliance of Genome Resources disease annotations
Description: A myeloid leukemia that is characterized by over production of white blood cells.
Identifier: DOID:8552
Synonyms: chronic granulocytic leukaemia; chronic granulocytic leukemia; chronic granulocytic leukemias; chronic myelocytic leukemia; chronic myelocytic leukemias; chronic myelogenous leukaemia
Parent terms: is a myeloid neoplasm; is a myeloid leukemia
Child terms with annotated genes: familial chronic myelocytic leukemia-like syndrome (1)
Evidence codes: IEA electronic annotation

Associated genes (92):
- abcb4 (ATP binding cassette subfamily B member 4): implicated via orthology, IEA based on ABCB1 (Hsa)
- abcc2 (ATP binding cassette subfamily C member 2): implicated via orthology, IEA based on ABCC2 (Hsa)
- abcg2a (ATP-binding cassette, sub-family G (WHITE), member 2a): implicated via orthology, IEA based on ABCG2 (Hsa)
- abcg2d (ATP binding cassette subfamily G member 2 (JR blood group)): implicated via orthology, IEA based on ABCG2 (Hsa)
- abl1 (ABL proto-oncogene 1, non-receptor tyrosine kinase): implicated via orthology, IEA based on ABL1 (Hsa) | marker via orthology, IEA based on ABL1 (Hsa)
- ace (angiotensin I converting enzyme (peptidyl-dipeptidase A) 1): marker via orthology, IEA based on ACE (Hsa)
- agt (angiotensinogen): marker via orthology, IEA based on AGT (Hsa)
- akt1 (AKT serine/threonine kinase 1): implicated via orthology, IEA based on AKT1 (Hsa)
- bcl2l1 (BCL2 like 1): implicated via orthology, IEA based on BCL2L1 (Hsa)
- bcr (BCR activator of RhoGEF and GTPase): implicated via orthology, IEA based on BCR (Hsa)
- casp6a (caspase 6, apoptosis-related cysteine peptidase a): marker via orthology, IEA based on CASP6 (Hsa)
- casp6b.1 (caspase 6b.1, apoptosis-related cysteine peptidase): marker via orthology, IEA based on CASP6 (Hsa)
- casp6b.2 (caspase 6b.2, apoptosis-related cysteine peptidase): marker via orthology, IEA based on CASP6 (Hsa)
- cd36 (CD36 molecule (CD36 blood group)): marker via orthology, IEA based on CD36 (Hsa)
- cd40 (CD40 molecule, TNF receptor superfamily member 5): marker via orthology, IEA based on CD40 (Hsa)
- cdkn1ba (cyclin dependent kinase inhibitor 1Ba): marker via orthology, IEA based on CDKN1B (Hsa)
- cdkn1bb (cyclin dependent kinase inhibitor 1Bb): marker via orthology, IEA based on CDKN1B (Hsa)
- cdkn2 (cyclin dependent kinase inhibitor 2): marker via orthology, IEA based on CDKN2A (Hsa)
- chordc1a (cysteine and histidine rich domain containing 1a): implicated via orthology, IEA based on Chordc1 (Mmu)
- chordc1b (cysteine and histidine rich domain containing 1b): implicated via orthology, IEA based on Chordc1 (Mmu)
- crkl (CRK like proto-oncogene, adaptor protein): implicated via orthology, IEA based on CRKL (Hsa)
- cyp1a (cytochrome P450, family 1, subfamily A): implicated via orthology, IEA based on CYP1A1 (Hsa)
- cyp3a65 (cytochrome P450, family 3, subfamily A, polypeptide 65): implicated via orthology, IEA based on CYP3A5 (Hsa)
- cyp3c1 (cytochrome P450, family 3, subfamily c, polypeptide 1): implicated via orthology, IEA based on CYP3A5 (Hsa)
- cyp3c3 (cytochrome P450, family 3, subfamily c, polypeptide 3): implicated via orthology, IEA based on CYP3A5 (Hsa)
- cyp3c4 (cytochrome P450, family 3, subfamily C, polypeptide 4): implicated via orthology, IEA based on CYP3A5 (Hsa)
- dnmt1 (DNA methyltransferase 1): marker via orthology, IEA based on DNMT1 (Hsa)
- dnmt3aa (DNA methyltransferase 3 alpha a): marker via orthology, IEA based on DNMT3A (Hsa)
- dnmt3ab (DNA methyltransferase 3 alpha b): marker via orthology, IEA based on DNMT3A (Hsa)
- dnmt3ba (DNA methyltransferase 3 beta, duplicate a): marker via orthology, IEA based on DNMT3B (Hsa)
- dnmt3bb.1 (DNA methyltransferase 3 beta, tandem duplicate b.1): marker via orthology, IEA based on DNMT3B (Hsa)
- dnmt3bb.2 (DNA methyltransferase 3 beta, tandem duplicate b.2): marker via orthology, IEA based on DNMT3B (Hsa)
- dnmt3bb.3 (DNA methyltransferase beta, tandem duplicate b.3): marker via orthology, IEA based on DNMT3B (Hsa)
- e2f1 (E2F transcription factor 1): marker via orthology, IEA based on E2F1 (Hsa)
- ercc1 (ERCC excision repair 1, endonuclease non-catalytic subunit): implicated via orthology, IEA based on ERCC1 (Hsa)
- ercc2 (ERCC excision repair 2, TFIIH core complex helicase subunit): implicated via orthology, IEA based on ERCC2 (Hsa)
- ezh2 (enhancer of zeste 2 polycomb repressive complex 2 subunit): marker via orthology, IEA based on EZH2 (Hsa)
- fas (Fas cell surface death receptor): implicated via orthology, IEA based on FAS (Hsa)
- faslg (Fas ligand (TNF superfamily, member 6)): implicated via orthology, IEA based on FASLG (Hsa)
- fgfr3 (fibroblast growth factor receptor 3): marker via orthology, IEA based on FGFR3 (Hsa)
- gab2 (GRB2 associated binding protein 2): marker via orthology, IEA based on GAB2 (Hsa)
- gfi1aa (growth factor independent 1A transcription repressor a): marker via orthology, IEA based on GFI1 (Hsa)
- gfi1ab (growth factor independent 1A transcription repressor b): marker via orthology, IEA based on GFI1 (Hsa)
- gfi1b (growth factor independent 1B transcriptional repressor): marker via orthology, IEA based on GFI1B (Hsa)
- gpx1a (glutathione peroxidase 1a): implicated via orthology, IEA based on GPX1 (Hsa)
- gpx1b (glutathione peroxidase 1b): implicated via orthology, IEA based on GPX1 (Hsa)
- hes1 (hes family bHLH transcription factor 1): implicated via orthology, IEA based on Hes1 (Rno)
- hmox1a (heme oxygenase 1a): marker via orthology, IEA based on HMOX1 (Hsa)
- hmox1b (heme oxygenase 1b): marker via orthology, IEA based on HMOX1 (Hsa)
- il10 (interleukin 10): implicated via orthology, IEA based on IL10 (Hsa)
- il1b (interleukin 1, beta): marker via orthology, IEA based on IL1B (Hsa)
- il1fma (interleukin-1 family member A): marker via orthology, IEA based on IL1RN (Hsa)
- mdm2 (MDM2 proto-oncogene): implicated via orthology, IEA based on MDM2 (Hsa)
- meis1a (Meis homeobox 1 a): implicated via orthology, IEA based on CUP9 (Sce)
- meis1b (Meis homeobox 1 b): implicated via orthology, IEA based on CUP9 (Sce)
- meis2a (Meis homeobox 2a): implicated via orthology, IEA based on CUP9 (Sce)
- meis3 (myeloid ecotropic viral integration site 3): implicated via orthology, IEA based on CUP9 (Sce)
- mhc2d8.45b1 (major histocompatibility complex class II d8.45b1): implicated via orthology, IEA based on HLA-DQB1 (Hsa)
- mhc2daa (major histocompatibility complex class II DAA gene): implicated via orthology, IEA based on HLA-DQA1 (Hsa)
- mhc2dab (major histocompatibility complex class II DAB gene): implicated via orthology, IEA based on HLA-DQB1 (Hsa)
- mhc2dbb (major histocompatibility complex class II DBB gene): implicated via orthology, IEA based on HLA-DQB1 (Hsa)
- mhc2dcb (major histocompatibility complex class II DCB gene): implicated via orthology, IEA based on HLA-DQB1 (Hsa)
- mhc2dga (major histocompatibility complex class II DGA gene): implicated via orthology, IEA based on HLA-DQA1 (Hsa)
- mhc2dgb (major histocompatibility complex class II DGB gene): implicated via orthology, IEA based on HLA-DQB1 (Hsa)
- mir150 (microRNA 150): marker via orthology, IEA based on MIR150 (Hsa)
- mthfr (methylenetetrahydrofolate reductase (NAD(P)H)): implicated via orthology, IEA based on MTHFR (Hsa)
- ncstn (nicastrin): implicated via orthology, IEA based on Ncstn (Mmu)
- nqo1 (NAD(P)H dehydrogenase, quinone 1): implicated via orthology, IEA based on NQO1 (Hsa)
- pecam1a (platelet and endothelial cell adhesion molecule 1a): marker via orthology, IEA based on PECAM1 (Hsa)
- pecam1b (platelet and endothelial cell adhesion molecule 1b): marker via orthology, IEA based on PECAM1 (Hsa)
- pknox1.1 (pbx/knotted 1 homeobox 1.1): implicated via orthology, IEA based on CUP9 (Sce)
- pknox1.2 (pbx/knotted 1 homeobox 1.2): implicated via orthology, IEA based on CUP9 (Sce)
- pknox2 (pbx/knotted 1 homeobox 2): implicated via orthology, IEA based on CUP9 (Sce)
- sh2b3 (SH2B adaptor protein 3): implicated via orthology, IEA based on Sh2b3 (Mmu)
- si:busm1-194e12.8 (si:busm1-194e12.8): implicated via orthology, IEA based on HLA-DQA1 (Hsa)
- si:dkey-91m11.5 (si:dkey-91m11.5): implicated via orthology, IEA based on BCR (Hsa)
- sipa1 (signal-induced proliferation-associated 1): implicated via orthology, IEA based on Sipa1 (Mmu)
- smad4a (SMAD family member 4a): marker via orthology, IEA based on SMAD4 (Hsa)
- smad4b (SMAD family member 4b): marker via orthology, IEA based on SMAD4 (Hsa)
- srsf1a (serine and arginine rich splicing factor 1a): marker via orthology, IEA based on SRSF1 (Hsa)
- srsf1b (serine and arginine rich splicing factor 1b): marker via orthology, IEA based on SRSF1 (Hsa)
- stat5a (signal transducer and activator of transcription 5a): marker via orthology, IEA based on STAT5A (Hsa)
- stat5b (signal transducer and activator of transcription 5b): marker via orthology, IEA based on STAT5A (Hsa)
- tcn2 (transcobalamin II): marker via orthology, IEA based on TCN2 (Hsa)
- tert (telomerase reverse transcriptase): marker via orthology, IEA based on TERT (Hsa)
- tgfb1a (transforming growth factor, beta 1a): marker via orthology, IEA based on TGFB1 (Hsa)
- tgfb1b (transforming growth factor, beta 1b): marker via orthology, IEA based on TGFB1 (Hsa)
- usp15 (ubiquitin specific peptidase 15): marker via orthology, IEA based on USP15 (Hsa)
- vegfaa (vascular endothelial growth factor Aa): implicated via orthology, IEA based on VEGFA (Hsa)
- vegfab (vascular endothelial growth factor Ab): implicated via orthology, IEA based on VEGFA (Hsa)
- xrcc1 (X-ray repair complementing 1): implicated via orthology, IEA based on XRCC1 (Hsa)
- zgc:123107 (zgc:123107): implicated via orthology, IEA based on HLA-DQA1 (Hsa)

Further genes annotated to more specific terms (1):
irf8
